Factor: Trim24 (tripartite motif-containing 24)
Species: Mus musculus
Database: ChIP-Atlas target genes
Method: ChIP-seq peaks within 1 kb of the transcription start site, averaged over public experiments; at most 1,000 genes are listed

Genes ranked by mean peak score (1000):
Tmprss12, Zfp958, Btbd8, Pdcl, Cd209d, H1f7, Esco2, Cdkn1a, Vmn1r88, Izumo2, Ulbp1, Defa39, Sfi1, St18, Ube2v2, Slc6a7, Mmp2, Gask1b, Prss42, Pdcd7, Zfp750, Neurog2, Tnfsf4, Gtf2ird1, Or7e168,
Slc22a14, Stox2, Or14a257, Cd80, Syne3, Cpz, Krtap3-2, Tmem40, Pmaip1, Zkscan16, Zfp365, Ankrd37, Rbmy, Rbmyf8, Rbmyf6, Rbmyf5, H2-T24, Rbmyf7, Ugt1a6b, Abhd12, Tox2, Gm44501, Esp6, Rbmyf9, Slco1a7,
Pid1, Rubcn, Fyttd1, Snx20, Potefam3a, Apol10b, Or4a80, Cyb5r1, Strbp, Ftcd, Or9s14, Potefam3b, Glp1r, Pfn1, Rbmyf1, Rbmyf3, Rbmyf2, Potefam3e, Mgat4f, Acot1, Tbl1xr1, Dyrk3, Cox20, Tbrg1, Dglucy,
Mical3, Rpe, Eci2, Lcn5, Tsnax, Anxa8, Psapl1, Astl, Kbtbd13, Abca12, Ccnf, Pde7a, Ttc17, Atf4, Asmt, Usp44, Dhx32, Msl3l2, Mymx, Tex50, Gls, Ankrd65, Ankk1, Rap2b, U2surp,
Samtor, Plagl1, Znrf1, Pim1, Ttk, Dux, Pakap, Glipr1, Svop, Lrtm1, Rrm1, Mib2, Actr10, Or5ak24, Oasl1, Crot, Slc39a10, Cpped1, Rgs20, Rabgef1, Mymk, Colq, Ano3, Llgl1, Or13a21,
A930007A09Rik, Timm8a2, Bglap3, Vamp4, Asb8, Etv1, Rusc2, Fam187b, Gpr87, Ltb4r2, Csta2, Uba2, Acsm3, Fmo3, Poglut3, Ift46, Foxn1, 4930433I11Rik, Tmem229a, Nnat, Tpd52, Tlk2, Traf4, Ifitm3, Spata31d1b,
Usp37, Alad, Phlda3, Fabp3, Zcchc3, Fcrl1, Tstd1, Ybx3, Trim6, Msrb2, Slc7a15, Lif, Anapc7, Tiam1, Abi2, Ankrd6, St3gal4, Dpy19l4, Pcbp4, Trim32, Iqgap3, Tdpoz7, Tdpoz5, Gm38499, Gipc2,
Bbc3, Itih3, Exoc4, Slc16a9, Lrrfip1, Popdc3, Ncald, Kmt2a, Rnf144a, Hmgcll1, Plcd4, Pfkm, Crem, Mtf2, Dennd2b, Cdc23, Zfp268, 4833439L19Rik, Eif2b5, Vps36, Depdc7, Defb1, Zfp36, Irgm1, Galnt6,
Cyp2c23, Spata31d1a, Mdk, Fam222b, Togaram1, Dmtn, Ccl12, Pafah2, Erdr1x, Rnf212b, Orai2, Serpine1, Cldn34c1, Hnrnph1, Pip4p2, Sema4b, Xrcc5, Arl15, St6galnac1, Dema1, Hsd17b11, Or1m1, Clcn4, Amt, Terf1,
Gm10406, Mapk1ip1l, Them4, Trmt44, Akap19, Slc25a40, Snta1, Pm20d1, Usp13, Triml2, Klhl28, Zmynd8, Prom1, Zfat, Plekhf1, Sspn, Mapk4, Ckap2, Meiob, Mgmt, Foxh1, Ppp1r8, Npsr1, Smarca5, Calr,
Slc2a9, Krt15, Bcam, Scd2, Sh3rf3, Prss55, Rgcc, Adcy10, Zfp991, Zfp977, Orai1, Gpr19, Abcb1b, Msra, Ropn1l, Tdpoz2, Tfap2a, Riok2, Bcat1, Tgfb2, Tbc1d24, Sorl1, Robo4, Nfkb1, Csl,
Styxl2, Krtap9-21, Acsbg3, Fyb1, Zfp781a, Axl, Ap1g1, Ldaf1, Cltc, Dut, Dusp6, Laptm5, Sgk3, Eda2r, Tyw5, Nat8f2, Maip1, Rif1, Fbxo15, Defa38, Itgb1, Kat6a, Srrm2, Ankrd55, Chst5,
Rps19, Rnf169, Myt1, Pkm, Spry2, Zbtb18, Zc3h11a, Zbed6, Gja1, Gtf3c3, Dscaml1, Cfap44, Ppp1r3d, Fam217b, Rab1a, Pdlim5, Klhdc7a, Agfg1, Tmem95, Dusp10, Aoah, 1700056E22Rik, Casp14, Aco1, Mcf2l,
Cabyr, Spag17, Sgo2b, Or5ak25, Mdm2, Nkx2-1, Gpcpd1, Hsd11b1, Cyth1, Gm2237, Smg5, E030030I06Rik, Mthfsl, Atp2c2, Map1a, Bhlhe40, Fancd2os, Prdm9, Tmcc2, Xirp1, Psrc1, Numbl, Sorbs2, Inpp5f, Oplah,
Trim56, Dazl, Krtap9-20, Slc27a2, Msantd3, Dpp6, Lrpap1, Gtse1, Pard3, Shisal1, Gtf2i, Prkar1a, Rerg, Tpcn2, Meiosin, Crispld1, Rsph4a, Mpped2, Trap1a, Taar7b, Ttyh3, Il15, Zranb1, Cdc42ep5, Rin3,
Chordc1, Lrriq4, Lrrc34, Cnpy1, Abcg4, Wsb2, Ifitm7, Fubp3, Bmerb1, Gypa, Krtap9-22, Igfbp2, H2-Q8, H2-Q6, Hormad1, Kplce, Aoc1, Abr, F8a, Fbxo40, Gatad2b, Trap1, Dgka, Abca3, Abca17,
Susd3, Ooep, Hmga1, Wdpcp, Mdh1, Abcc12, Mrpl30, Mitd1, Tcfl5, Steap4, Map7, Cabcoco1, Cdh10, Tnfaip6, Dmc1, Adam4, Iapp, Smarca2, Pi4k2b, Krtap9-1, Mdm4, Sh2d4b, Gm3173, Ppfibp2, Slc15a1,
Odc1, Abcg2, Gm4787, Hdac2, Zfp280d, Cdkl2, Ccdc110, Scly, Epb42, Got2, H3f3a, Zbtb35, Apobec1, Esp8, Sbsn, Als2, Phyhd1, Pak6, Necab1, Zfp560, Prrg4, Has3, Asxl1, Prss34, Gjc1,
Zfp383, Ccl20, Sugct, Mplkip, Tiprl, Bdnf, Atg9b, Rxrg, Acaa2, Rangrf, Ints9, Hmbox1, Acp6, Thbs2, Pura, Lrrn4, Cd38, Klhl3, Cop1, Hmgxb4, Phactr3, Mast1, Ptpn6, Nol3, Cdv3,
Zfp976, Sulf1, Trim26, Krtap2-20, Dcaf10, Itpr1, Cenpf, Eef1a2, Mageb16, Lipe, Celf2, Mlana, Rab34, Cmklr2, Dclre1b, Ap4b1, Tnnt1, Gpr35, Abca8b, Mutyh, Sntb2, Fam169b, Steap3, Lrrc3b, Jak3,
Tnfrsf8, Spred3, Mylip, Ggn, Serinc3, Slc44a2, Commd7, Skic3, Rasgef1a, Arsk, Shcbp1l, Pdcd1, Kcnb1, Zc3h12b, Trim72, Abhd10, Defa29, Pstpip1, Ppef1, Cd55, Krtap4-25, Wiz, Tgif1, Zeb2, Katnal1,
4930426D05Rik, Ncapd2, Mrpl51, Casq2, Hecw1, Rhobtb3, Ppil3, Nif3l1, Krtap4-6, Lrrc42, Igsf9, Ift25, Dars2, Adig, Akr1b10, Tmcc1, Nhsl3, Zscan18, Auh, Atf7ip, Plekha7, Erf, 1700019A02Rik, Parp16, Thoc1,
Itga1, Dpysl2, Lamc2, Raet1a, 1700008O03Rik, Itgb8, Slc39a4, Wfs1, Prdm14, Oxct1, Atg4c, Ufsp2, Pbx1, H4f16, Cfap96, Eif5a, Wipf1, Fitm2, Fbxw4, Samd9l, Gm3752, Tdrd12, Irx4, Zfp984, Eid2b,
Bmpr1a, Vegfc, Rpl39l, Mybph, Gm3739, Fignl1, Zrsr2-ps1, Commd1, Yap1, Ubap2, Ash2l, Trps1, Sall1, Cdhr2, Rara, Pros1, Fermt2, Cdkn2c, Mrps23, Gdf15, Ces2e, St3gal2, Klhl20, H2-T13, Fa2h,
Fcmr, Adamts3, Mb, Zfp998, Slc43a1, Pdgfc, Trpm1, Krt14, Tm7sf3, Rrp15, Pnma2, Dnajc1, Ndufs7, Fgfbp1, Dstyk, Slc3a2, Epb41l5, Slc30a1, Gde1, Uhmk1, Pald1, Pou5f1, Cecr2, Sec63, Nyx,
Smoc2, Nedd4, Tmprss6, Ripk3, Ska1, Samd1, Mcoln3, Frg2f1, Foxj3, Selenov, Mrgpra9, Mob4, Anks3, Dnaaf8, Poldip3, Sgsm2, Ube2i, Atp6v1h, Cilp2, Atosa, Elavl2, Lman1, Fam163b, Osbpl1a, Nrros,
Nqo2, Gmeb1, Dcaf4, Tmem106a, Zfp57, H2-T25, Sema6a, Ak1, Tmem177, Myrf, Zp3, Hbp1, Satb1, Tmem63c, Sntg1, Myl2, Ca3, Anxa5, 1810062G17Rik, Ndufb3, Jund, Hycc2, Dnajc6, Tbc1d2, Ccdc107,
Tex19.1, Fis1, Tada3, Phc2, Chd3, Arpc4, Lnpk, Mylpf, Rab5a, Numb, Npepps, Cxadr, Clvs2, A2m, Stat3, Tram1, Clec2d, Cdk15, Acsf3, Ptprn, Raet1e, Hvcn1, Slc27a3, Lims1, Ube2r2,
Rdx, Pth2, Il11, Gse1, Fbxo11, Tuba8, Utp3, Plec, Serpinb6a, Bcl9, Tlcd5, Hsh2d, Zfhx3, Sec13, Padi4, Eno1, Serpinb9, Zscan21, Tmc2, Slc16a14, Senp6, Ints10, Trpc6, Lrit1, Alpl,
Rprd2, Anxa3, Nck2, Fam184a, Apbb1, Tvp23a, Ptgs2, Ugt1a5, Garre1, Desi2, Parp10, Gramd1a, Eid3, Cpe, Zcrb1, Pphln1, Pou2f1, Cep15, Phyh, Dse, Clk1, Sbk1, Rnase2a, Rgl1, Gm3667,
Cpsf4l, Cldn10, Fblim1, Snap47, Scp2d1, Osgepl1, Jmjd4, Ccdc68, Mc5r, Aga, Mrpl44, Klhl7, Adnp, Inka2, Il1rl2, Syt14, Siglech, Tmem64, Cpox, Rnf144b, Cdx1, Cab39, Knl1, Spatc1, Lamp3,
Sptssb, Hc, Stard6, Arhgef25, 4930503L19Rik, Slc6a16, Nampt, Csrnp1, Adgra2, Ralgps2, Sox30, Il1r1, Adamts7, Tnfrsf10b, Sgk1, Krtap4-1, Wwc2, Slc19a3, Cyp4x1, Ptpn12, Ctdsp2, Prpf18, Zfp658, Vgll3, Fam168a,
Cpsf1, Ppp2r5a, Gid8, Gm3005, Trip4, Ssbp2, Slco4c1, Fut8, Slc1a4, Plekhg1, Ctxn1, Trp53bp2, Bloc1s4, Adam19, Mael, Icam1, Htr4, Serping1, Mthfs, Mt3, Gpx1, Arhgap12, Abcd3, Mrpl39, Cbln2,
Sptbn4, Ppp2r2a, Tyrp1, Tor1aip2, Stx18, Bpifb1, F12, Atg10, Tpgs2, Socs2, AW554918, Lbx1, Gabpb2, Mmp17, Cd164, Tex44, Ldb1, Vrtn, Psip1, Gm33933, Xpr1, Sirt1, Acsl1, Ogfr, Hk2,
Tfe3, Tjp2, Sh3tc1, Marchf7, Kctd18, Unc80, Spmip8, Sptbn1, Gm3488, Ccng1, Spata33, Pus7, Peak1, Krtap9-5, Hmg20a, Ckmt1, Chmp1a, Zfp62, Chmp1b, Chd1, Cbx5, Adgrg5, Mill2, Arb2a, Ssh2,
Retreg1, Polr1has, Polr1h, Sult5a1, Gm973, Phip, Mrgprh, Tmem191, Trh, Tuft1, Eppk1, Cnih3, Rcan1, Stat1, Pcolce, Irf8, Cfap20dc, Rad54l2, H2-Q10, Ppp1r11, Mllt10, Smap1, Fjx1, Ces2f, Anks1b,
Svil, Rimkla, Micu3, Lpp, Kcnj10, Kansl1, Cdk5rap1, Ccdc90b, Zfp24, Mff, Cldn6, Tnfrsf9, Med23, Lamp1, Rb1cc1, Plekhm3, Zfp11, Ugt1a6a, Slc4a3, Ntn4, Mnat1, Itm2c, Adam5, Slc12a5, Oga,
Specc1, Sde2, Klf16, Kap, Ccdc170, Lrch1, Itgb3bp, Efcab7, Dgkh, Gtf3c6, Dffb, Cep104, Eya1, 5730455P16Rik, Tmem9, Esrra, A830018L16Rik, Gm29797, Cbr4, Fcor, 1600014C10Rik, Zfp948, Sema4c, Fbxw7, Catsperg1,
Pik3r4, Mtif3, Kdm8, Fut9, Fndc11, Rab14, Kcnc2, Gemin7, Tcte3, Prmt8, Dynlt2a2, Dynlt2a3, Tmem165, Islr2, Fut10, Cflar, Slc38a7, Gpr45, Krtap10-31, Fgd5, Prrt3, Pdia3, Mthfd1, Kank1, Catsper2,
Acyp2, Rph3a, BC035044, Nfat5, Clca2, Ttc14, D2hgdh, Tmem54, Stx16, Rnf220, Mansc1, LOC666331, Calm2, Tsc22d4, Sfrp2, Rassf7, Lmntd2, Krtap4-16, Tmem239, Plcxd1, Psd3, Pih1d2, Nkapd1, Itga2, Hyal1
